Organism: Xenopus tropicalis
Source: Alliance of Genome Resources disease annotations
Evidence codes: IEA electronic annotation

Associated genes (1):
- mief2 (mitochondrial elongation factor 2): implicated via orthology, IEA based on MIEF2 (Hsa)

Disease: combined oxidative phosphorylation deficiency 49
A combined oxidative phosphorylation deficiency that has material basis in homozygous or compound heterozygous mutation in the MIEF2 gene on chromosome 17p11.2.
Identifier: DOID:0112110
Synonyms: COXPD49
Parent terms: is a autosomal recessive disease; is a combined oxidative phosphorylation deficiency
